viable curved vegetative cell with abnormal septum
Schizosaccharomyces pombe, PomBase single-locus phenotype annotations

A cell morphology phenotype in which a vegetatively growing cell is viable, is curved along the long axis, and contains one or more abnormal septa. In a curved cell, the long axis follows a smooth bend rather than a straight line.

Identifier: FYPO:0002456
Synonyms: curved viable cell with abnormal septum; viable curved abnormally septated vegetative cell; viable curved cell with abnormal septum during vegetative growth
Parent terms: is a viable curved vegetative cell; is a abnormal septum during vegetative growth
Child terms with annotated genes: viable curved elongated vegetative cell with abnormal septum (1)

Genes whose perturbation gives this phenotype (1):
- mto1 (gamma tubulin complex linker Mto1): mto1delta (deletion, microscopy) PMID:23697806

Further genes annotated to more specific terms (1):
med31
